Set: lethality
Species: Homo sapiens
Database: Harmonizome dataset GeneRIF Biological Term Annotations
Set type: biological term
Association: gene-biological term associations from literature-supported statements describing functions of genes
Measurement: association by literature curation

Genes (79):
- ANTXR2 (ANTXR cell adhesion molecule 2)
- APOE (apolipoprotein E)
- ARFRP1 (ARF related protein 1)
- ARL1 (ARF like GTPase 1)
- ATR (ATR checkpoint kinase)
- ATXN1 (ataxin 1)
- BCL2L11 (BCL2 like 11)
- BDNF (brain derived neurotrophic factor)
- BLM (BLM RecQ like helicase)
- BMP4 (bone morphogenetic protein 4)
- BRCA2 (BRCA2 DNA repair associated)
- CBS (cystathionine beta-synthase)
- CCNE1 (cyclin E1)
- CDK1 (cyclin dependent kinase 1)
- CDK5 (cyclin dependent kinase 5)
- CHEK1 (checkpoint kinase 1)
- CRP (C-reactive protein)
- CSPP1 (centrosome and spindle pole associated protein 1)
- CSTF3 (cleavage stimulation factor subunit 3)
- CTSB (cathepsin B)
- DYRK1B (dual specificity tyrosine phosphorylation regulated kinase 1B)
- EGFR (epidermal growth factor receptor)
- EMILIN1 (elastin microfibril interfacer 1)
- EMILIN2 (elastin microfibril interfacer 2)
- ERCC6 (ERCC excision repair 6, chromatin remodeling factor)
- FAM20C (FAM20C golgi associated secretory pathway kinase)
- FOXN3 (forkhead box N3)
- GALNT11 (polypeptide N-acetylgalactosaminyltransferase 11)
- GATA2 (GATA binding protein 2)
- HCCS (holocytochrome c synthase)
- HHEX (hematopoietically expressed homeobox)
- HOXA13 (homeobox A13)
- HRAS (HRas proto-oncogene, GTPase)
- HSP90AA1 (heat shock protein 90 alpha family class A member 1)
- HSPA1B (heat shock protein family A (Hsp70) member 1B)
- HTRA2 (HtrA serine peptidase 2)
- IL18 (interleukin 18)
- IL1RN (interleukin 1 receptor antagonist)
- IL24 (interleukin 24)
- IL32 (interleukin 32)
- IL7 (interleukin 7)
- ITGB1 (integrin subunit beta 1)
- KCNQ1OT1 (KCNQ1 opposite strand/antisense transcript 1)
- KRT1 (keratin 1)
- KRT18 (keratin 18)
- LRP6 (LDL receptor related protein 6)
- MGMT (O-6-methylguanine-DNA methyltransferase)
- MOB1A (MOB kinase activator 1A)
- MOSPD3 (motile sperm domain containing 3)
- MT-ND3 (mitochondrially encoded NADH dehydrogenase 3)
- MTOR (mechanistic target of rapamycin kinase)
- MYC (MYC proto-oncogene, bHLH transcription factor)
- NAMPT (nicotinamide phosphoribosyltransferase)
- NAPRT (nicotinate phosphoribosyltransferase)
- NFE2L2 (NFE2 like bZIP transcription factor 2)
- NFIA (nuclear factor I A)
- NSDHL (NAD(P) dependent 3-beta-hydroxysteroid dehydrogenase NSDHL)
- PARP1 (poly(ADP-ribose) polymerase 1)
- PIGA (phosphatidylinositol glycan anchor biosynthesis class A)
- PLAU (plasminogen activator, urokinase)
- RAD51 (RAD51 recombinase)
- RAD9A (RAD9 checkpoint clamp component A)
- RTEL1 (regulator of telomere elongation helicase 1)
- SAE1 (SUMO1 activating enzyme subunit 1)
- SENP2 (SUMO specific peptidase 2)
- SLC3A2 (solute carrier family 3 member 2)
- SLC6A4 (solute carrier family 6 member 4)
- SNCA (synuclein alpha)
- SPINT2 (serine peptidase inhibitor, Kunitz type 2)
- TARDBP (TAR DNA binding protein)
- TNF (tumor necrosis factor)
- TNFRSF9 (TNF receptor superfamily member 9)
- TNFSF10 (TNF superfamily member 10)
- TP53 (tumor protein p53)
- TP73 (tumor protein p73)
- UBA2 (ubiquitin like modifier activating enzyme 2)
- VHL (von Hippel-Lindau tumor suppressor)
- XRCC1 (X-ray repair cross complementing 1)
- XRCC6 (X-ray repair cross complementing 6)
